Organism: Homo sapiens
Source: ChEA3 tissue library, prostate
Content: genes co-expressed with the factor in samples of this tissue

Co-expressed genes (300):
DAZ2 DAZ1 H1-9P PSD2 HMX2 NOXO1 PIK3R5 RSPO4 POU2F3 MFNG HMX3 POU2AF2 OLIG2 RBM38 ISM2 OLIG1 PDCL2 RGS21 RP11-529A4.12 SPIB TMPRSS5 CORO2B HEPACAM2 LIN28B RP11-330H6.5
BMX ACTG1P22 TUBB2B IGHV5-78 USP41P KCNB2 RCOR2 ATP2A3 ESX1 MIR9-1HG ACTL8 PLA2G4A C6orf15 TSPAN12 NMU RGS13 MATK MYCN HOXA4 APOBEC1 LZTS1 SMTNL2 NRTN C7orf33 COL9A3
TNFSF8 DGKI AVPR2 AVIL IRAG2 SH2D6 CLPSL2 SOX2 IL17RB DPYSL5 HLA-DPB2 MYBPC2 TRPM5 FADS2B GNG13 GUCA1A CENPV HCK OLFM3 TTYH1 HOXC5 TAMALIN NUS1P2 INSM1 ARHGAP4
HOXA2 CNR1 TLX3 GFI1B SAP25 OGDHL MSRB1P1 ALOX5 ALKAL1 CNPY1 GNAT3 NCF4 DAZ4 ASCL2 DRD5 DRD5P2 DRD5P1 HOXC11 TMEM108 HTR3E KCNJ4 HOXC10 PRSS29P CH17-13I23.2 RP11-345F18.1
CHAT ARHGEF19 RP11-358N4.3 UBTFL1 SERPINF2 OR13A1 REC8 NKAIN1P1 DPYSL3 UBE2QL1 BNIP5 AGRP CTD-2545M3.6 CNTN6 PLEKHJ1 CPB1 HSPA2 BIK CCNP SCN3A KCNIP4 SULT4A1 CSK RP11-546B8.6 RP5-1187M17.10
PDE2A CRB3P1 CCL25 RP11-540B6.2 UCP2 RP11-118B18.3 INTS6L NEUROG1 LIMD2 TRIM53AP GPC2 HAUS1P3 GAS7 TUBA1A KCNH3 CORO7 ABCB9 RP11-313C15.2 ARNT2 YWHABP1 RP11-83M16.4 DGKZ CORO1A LANCL3 AC006539.2
USH1C PLCB2 OPCML OR7E83P COL2A1 TLX1 ZNF804A IGLV7-35 CBFA2T3 GRIK2 MT3 RP11-364B14.3 TAS1R3 MORC1 RAB33A DLL3 ALPK3 VWDE CPSF4L CENPUP2 HOXC4 RP11-540B6.3 GCK AC018641.7 ALLC
HOXA3 RP9P LRRC56 IMP4 SYNGR3 HERC2P10 PROX1 OVOL3 KCNH2 SNAI1 PCBP4 DNAI2 PLD6 ENO3 VMA22 ANO2 RP11-834C11.12 RPL34P17 KCNG2 CERK AP000349.1 AP000349.2 RASD2 CRYBB1 RP11-331N16.1
RBFOX1 ACTG1P18 IGSF9 ST6GALNAC5 ANKRD13B C16orf86 ZBTB12 UNC93B1 TAS2R2 DIRAS2 DOC2GP TLR9 LINGO1 SPSB4 OR5G3 ADAM1A PLPP2 TAGLN3 SPINDOC APBA2 PIMREG SYK PRSS21 B4GALNT4 PRR15
CEACAM19 IGHVII-60-1 LOC102724560 CALHM1 RP1-172B20.6 VAV1 WSCD1 GOLGA7B CASP6 DCLK2 RP5-875O13.7 KIF26A FAT3 ATP4A ST3GAL4 LZTS2 SLC18A3 PAFAH1B3 VPS37B HPDL KLHDC7A SVOPL BAX TRIM49 RGS14
CARMIL3 MACROH2A2 TSPOAP1 CLN6 CYP3A7 RASSF6 LSM7 TTC41P AKR1B1 CSF2RB COXFA4L2 CXXC5 HES6 EPOP ZFTA MTMR2 LRFN4 STAC3 LARGE2 ME3 PLEKHG7 CNIH2 MRPS35P3 PNMA6A EXOSC5
RP11-326I11.1 GAPDHP73 SYN3 MMP11 CLEC17A ZNF428 SRL RP11-448K10.1 STMN1 ARL9 CNP GTF3C5 GAB2 RPP25 RP11-746P2.3 CSRP2 CBLN1 PAK3 DOK5 BRAT1 DYNC1I1 RP11-165D20.1 TGIF2 RPS11P7 LRRC10B

Transcription factor: DMRTB1 (DMRT like family B with proline rich C-terminal 1)
